# developmental process

Organism: Arabidopsis thaliana
Source: Gene Ontology annotations
Aspect: biological process
Further genes annotated only to more specific terms: 3122
Evidence codes: IBA biological aspect of ancestor; IEA electronic annotation; IGI genetic interaction; IMP mutant phenotype

A biological process whose specific outcome is the progression of an integrated living unit: an anatomical structure (which may be a subcellular structure, cell, tissue, or organ), or organism over time from an initial condition to a later condition.

Genes annotated directly (22):
- AT3G05540 (Methionine sulfoxide reductase (MSS4-like) family protein): acts upstream of or within, IMP PMID:26191065 | involved in, IEA
- AT3G55240 (Plant protein 1589 of unknown function): acts upstream of or within, IMP PMID:17227551
- AT5G55580 (Mitochondrial transcription termination factor family protein): involved in, IBA
- BOB1 (HSP20-like chaperones superfamily protein): acts upstream of or within, IMP PMID:19571304
- BPG2 (P-loop containing nucleoside triphosphate hydrolases superfamily protein): acts upstream of or within, IMP PMID:19889879
- BSM (Mitochondrial transcription termination factor family protein): acts upstream of or within, IMP PMID:21464319
- C4H (cinnamate-4-hydroxylase): acts upstream of or within, IMP PMID:19682296
- EXO70A1 (exocyst subunit exo70 family protein A1): acts upstream of or within, IMP PMID:16942608
- PAR1 (phy rapidly regulated 1): acts upstream of or within, IMP PMID:17948056 | involved in, IBA
- PAR2 (phy rapidly regulated 2): acts upstream of or within, IMP PMID:17948056 | involved in, IBA
- PERK12 (Protein kinase superfamily protein): acts upstream of or within, IMP PMID:20473553
- QQT1 (P-loop containing nucleoside triphosphate hydrolases superfamily protein): acts upstream of or within, IMP PMID:28475733
- RPL10B (Ribosomal protein L16p/L10e family protein): acts upstream of or within, IMP PMID:20516338; IMP PMID:23886624
- RUS1 (root UVB sensitive-like protein (Protein of unknown function, DUF647)): acts upstream of or within, IMP PMID:19075229
- SAC52 (Ribosomal protein L16p/L10e family protein): acts upstream of or within, IMP PMID:23886624
- SAG24 (senescence associated gene 24): acts upstream of or within, IMP PMID:23886624
- SAR1: acts upstream of or within, IMP PMID:16751346
- SNX2a (sorting nexin 2A): acts upstream of or within, IGI with SNX1, SNX2b PMID:21156856
- SNX2b (sorting nexin 2B): acts upstream of or within, IGI with SNX1, SNX2a PMID:21156856
- TIC (time for coffee): acts upstream of or within, IMP PMID:23869666
- U11/U12-31K (RNA recognition motif and CCHC-type zinc finger domains containing protein): acts upstream of or within, IMP PMID:21148817
- UPP (uracil phosphoribosyltransferase): acts upstream of or within, IMP PMID:19563437

Genes annotated directly: involved in, IEA (12):
INO, TCTP, CLV1, GRF6, GRF1, GRF7, GRF8, GRF2, GRF9, GRF4, GRF3, GRF5

Identifier: GO:0032502
Parent terms: is a biological_process
Child terms with annotated genes: developmental process involved in reproduction (1432); anatomical structure morphogenesis (997); abscission (41); meristem initiation (33); developmental maturation (227); dormancy process (42); developmental induction (1); dedifferentiation (1); sporulation (45); anatomical structure arrangement (70); developmental growth (423); anatomical structure formation involved in morphogenesis (212); anatomical structure development (3047); cellular developmental process (723); age-related resistance (2); plant organ senescence (137); maintenance of cell number (92)
